TCF23 (transcription factor 23)
Homo sapiens, ChEA3 tissue library, osteoblast

Content: genes co-expressed with the factor in samples of this tissue

Co-expressed genes (300):
USHBP1, GPR82, SIGLEC10, CABP4, IKZF3, CTC-281F24.3, MAS1, ZNF101, LRG1, AP4S1, DNAAF1, CIMIP5, H2BC26, SLC16A10, NET1, HLA-V, DRC8, SCIMP, TCEANC2, RHBG, RBM47, NECTIN4-AS1, MORN3, SPATA21, CTB-159G17.3,
MARVELD3, ZNF354B, XKR4, MYO1F, FUT2, IGHVII-30-43, MEFV, CA14, SLC11A1, CASP16P, MYT1L, RP11-467J12.4, OR1X1P, FAM153A, TVP23C, PSMG4, C1orf115, XKR9, HINT3, SLC3A1, SLC9A4, RP11-58E21.1, CDH12, UPB1, CSF2RA,
PRSS27, LDHBP1, POU2AF1, CACNG8, GABRG3, ABHD1, RASSF3, NSG1, TSLIG3C, HMGB1P39, RP11-2I17.1, CTB-134H23.3, LAIR1, PRB1, ASPHD1, CEACAM22P, ESF1, ITGAX, MS4A10, AC007347.1, C12orf60, CDHR4, LRRC69, HYAL4, OR4C3,
PNLIPRP1, CCDC90B, PSMC3IP, SPIB, KCNJ6, CENPB, CCDC148, KLB, NIBAN3, SPACA6, WDR74, EPPIN, SACK1A, AC007040.11, RP11-566K19.12, LCN8, GRAMD4P3, ACSL6, ZNF835, TMBIM7P, RP11-231P20.2, AC110926.4, ALDH1L1, SH2D3A, FAM74A4,
MCF2L2, TNFRSF9, GDF11, TCEAL2, NDUFV3, DCX, WDR43, RNFT2, CA11, GUCY2EP, MOGAT3, ZC3H8, PDCD6IPP2, AL354828.2, KBTBD12, FBXO48, C22orf46P, RP11-814E24.1, PALM3, ALG14, HMGN5, DUX4L19, CFAP92, EIF4E1B, RPS6KA5,
SAG, IFT54, NSRP1, IGHG1, VSIG1, SEC14L3, HYKK, ZNF157, C1orf210, ABHD12B, SLC5A5, ACKR2, HNRNPA1P54, CCL5, OLA1P2, BNIP3P37, MYO15A, PYHIN1, CREB3L3, ARHGAP11A, SLC14A2, C9orf85, PCNPP2, TMEM45B, MYOZ3,
ZNF506, NDUFAF6, BORCS8, CHRNA7, CYP4F8, VWA5B1, PLEKHA4, CFAP251, LCK, MYO3B, PABIR3, ADIPOQ, ZNF707, RP11-362F19.2, CCDC88B, CCR4, BTBD17, ZNF326, P2RX5-TAX1BP3, CYP4F11, MACC1, AL049794.1, SVOPL, EPB41L4A, MEIOC,
ZNF850, LRMDA, RPS6P20, ORC4, IYD, SIAE, ZSWIM9, TVP23A, NUGGC, ANKRD62, AC131263.1, RP11-153M7.3, AC093826.1, HTR3E, UTP11, RPUSD4, RP4-701O16.5, PTPN7, PCDH11Y, CYTH4, SLFN12L, MTURN, ZNF774, GSG1L, AC005086.2,
FBXW4, C15orf40, BNIP3P28, AC011380.8, DSG3, ZNF891, YWHAQP5, PIWIL3, ARL5C, RP11-10O17.1, AC016712.1, ASB3, CEACAM1, EFCAB11, VIL1, CACNA1F, NUDT16, NFKBIB, LIN28A, SSTR2, RBM22P2, GEMIN6, NME7, CTRC, GDPGP1,
HIRIP3, MROH7, PPP5D1P, TAF15, CHCHD7, RP11-216M21.1, FOXA2, AC109486.1, CNDP1, NPFFR1, PTPN2, LRTOMT, GAB2, SCRT2, BPIFA2, AC092933.4, UPF3B, CFAP221, MTFMT, HAMP, RRP8, MTHFD2L, GXYLT1, OLA1P3, MKRN9P,
RP11-111M22.2, RAB11FIP4, DAND5, ATP1B4, PCDHB1, PAIP2B, TAF3, CYP4B1, MYLK3, RP11-169L17.3, AC073657.1, CRYBB2P1, CWC27, AC243687.1, SYTL1, AC073065.3, SSX2B, IGIP, KIR3DX1, MRPS5, SLC27A5, OPHN1, SYP, ELOC, CCDC34,
TRAK2, LIM2, COX6B2, RP11-492D6.3, PKP4, CEP43, ADGRV1, MTO1, ZBTB8B, GRAP2, SAP18, MOCS2, BTNL9, RP11-483E23.2, SHC1P2, STAP2, RP11-849H4.2, FUT1, RP11-390M11.1, ZNF383, SLC34A1, MRPL42, FAM221A, AKR1D1, AP005901.1
